Organism: Homo sapiens
Source: Enrichr library GO Biological Process 2026
Set type: genes annotated to a Gene Ontology biological process
Resource: http://www.geneontology.org/

Genes (145):
SLC27A1 SLC44A1 SLC5A6 SLC6A2 OSBP CD320 SLC29A3 SLC7A8 SLC44A2 LRRC8E SLC38A5 KCNK2 SLC1A4 BEST1 GIPC1 SLC22A16 RHCG PICK1 SLC19A1 FLVCR1 SLC22A1 SLC44A4 SLC23A1 SLC22A13 ABCC4
ABCA12 SLC6A9 ATP11B ABCA13 SLC22A12 ABCC1 SLC22A5 VAPA RALBP1 HBA1 SLC15A2 SLC38A3 EDN3 CDC50B SLC25A48 SLC38A9 LRRC8A SLC9A4 SLC25A13 SLC35F3 CPTP SLC29A4 SLC48A1 SLC32A1 SLC47A2
SLC52A1 UPK3A ABCD4 HPX SLC1A6 SLC7A5 SLC25A18 SLC6A17 AQP8 SLC38A2 SLC22A3 SLC52A2 EXOC3L1 SLC14A2 AQP1 KCNK1 HBB SLC15A4 SLC3A2 LRRC8C EDN1 SLC6A3 CDC50A SCARB2 RHBG
SLC19A3 SLC6A4 SLC36A2 TCN2 SLC5A7 SLC7A1 CLN3 GLTP TSPO2 SLC38A7 SLC22A2 SLC6A14 SLC43A2 SLC6A12 CUBN AQP9 SLCO3A1 SLC6A20 ABCB6 LRRC8D SLC25A44 SLC22A4 SLC29A1 ABCG2 SLC17A3
SLC25A22 AQP11 SLC17A1 SLC18A1 SLC35F2 LRP2 GLTPD2 SLC5A8 SLC25A26 SLC12A1 SLC7A6 SLC52A3 SLC12A2 SLC36A1 SLC47A1 SLC35F5 PLTP SEC14L1 GJA1 SLC25A12 CERT1 AMN SLC35G4 SLC2A9 SLC11A1
SLC25A29 SLC67A1 SLC6A13 SLC14A1 SLC18A2 TCN1 CBLIF FLVCR2 SLC6A6 SLC16A10 SLC36A3 SLC35F4 RTBDN SLC7A2 ABCC2 SLC15A3 SLC44A5 SLC19A2 SLC29A2 LRRC8B

Gene list: Nitrogen Compound Transport (GO:0071705)
